# Filippi syndrome

Organism: Homo sapiens
Source: Orphanet rare diseases and associated genes

Filippi syndrome is characterised by microcephaly, cutaneous syndactyly of the fingers and toes, intellectual deficit, growth retardation and a characteristic facies (high and broad nasal bridge, thin alae nasi, micrognathia and a high frontal hairline). So far, less than 25 cases have been reported. Cryptorchidism, polydactyly, and teeth and hair anomalies may also be present. Transmission is autosomal recessive.

Associated genes (1):
- CKAP2L (cytoskeleton associated protein 2L): disease-causing germline mutation(s) (loss of function), PMID:25439729

Identifier: ORPHA:3255
Parent terms: is a Syndrome with limb duplication, polydactyly, syndactyly, and/or hyperphalangy; is a Multiple congenital anomalies/dysmorphic syndrome-intellectual disability; is a Genetic multiple congenital anomalies/dysmorphic syndrome-intellectual disability
